Organism: Mus musculus
Source: Alliance of Genome Resources curated wild-type expression
Aspect: anatomical structure

Genes expressed here (1):
- Ccn2 (cellular communication network factor 2): (TS24, immunohistochemistry) PMID:18481203

Structure: female accessory gland
Identifier: EMAPA:36428
Parent terms: is a reproductive system gland; part of female reproductive system
